# GOBP_FILOPODIUM_ASSEMBLY

Organism: Homo sapiens
Source: MSigDB 2026.2.Hs, GO biological process

filopodium assembly

Members (62):
- ABITRAM (actin binding transcription modulator)
- AGRN (agrin)
- ARAP1 (ArfGAP with RhoGAP domain, ankyrin repeat and PH domain 1)
- ARF6 (ARF GTPase 6)
- ARHGAP44 (Rho GTPase activating protein 44)
- ARHGEF4 (Rho guanine nucleotide exchange factor 4)
- BAIAP2 (BAR/IMD domain containing adaptor protein 2)
- CCL21 (C-C motif chemokine ligand 21)
- CCR7 (C-C motif chemokine receptor 7)
- CDC42 (cell division cycle 42)
- DAAM2 (dishevelled associated activator of morphogenesis 2)
- DMTN (dematin actin binding protein)
- DNM3 (dynamin 3)
- DOCK11 (dedicator of cytokinesis 11)
- DPYSL3 (dihydropyrimidinase like 3)
- EPHB2 (EPH receptor B2)
- EZR (ezrin)
- FGD1 (FYVE, RhoGEF and PH domain containing 1)
- FGD2 (FYVE, RhoGEF and PH domain containing 2)
- FGD3 (FYVE, RhoGEF and PH domain containing 3)
- FGD4 (FYVE, RhoGEF and PH domain containing 4)
- FGD5 (FYVE, RhoGEF and PH domain containing 5)
- FGD6 (FYVE, RhoGEF and PH domain containing 6)
- FMNL3 (formin like 3)
- FMR1 (fragile X messenger ribonucleoprotein 1)
- FNBP1L (formin binding protein 1 like)
- FSCN1 (fascin actin-bundling protein 1)
- GAP43 (growth associated protein 43)
- GPM6A (glycoprotein M6A)
- MIEN1 (migration and invasion enhancer 1)
- MYO10 (myosin X)
- MYO3A (myosin IIIA)
- MYO3B (myosin IIIB)
- NEURL1 (neuralized E3 ubiquitin protein ligase 1)
- NLGN1 (neuroligin 1)
- NRP1 (neuropilin 1)
- NRXN1 (neurexin 1)
- PALM (paralemmin)
- PIK3R1 (phosphoinositide-3-kinase regulatory subunit 1)
- PLPPR5 (phospholipid phosphatase related 5)
- PPP1R16B (protein phosphatase 1 regulatory subunit 16B)
- PPP1R9B (protein phosphatase 1 regulatory subunit 9B)
- PRKCD (protein kinase C delta)
- RAB17 (RAB17, member RAS oncogene family)
- RAB3IP (RAB3A interacting protein)
- RAB5A (RAB5A, member RAS oncogene family)
- RALA (RAS like proto-oncogene A)
- RHOQ (ras homolog family member Q)
- RIPOR2 (RHO family interacting cell polarization regulator 2)
- S1PR2 (sphingosine-1-phosphate receptor 2)
- SPATA13 (spermatogenesis associated 13)
- SPEF1 (sperm flagellar and cilia associated 1)
- SRGAP2 (SLIT-ROBO Rho GTPase activating protein 2)
- SRGAP2C (SLIT-ROBO Rho GTPase activating protein 2C)
- STAU2 (staufen double-stranded RNA binding protein 2)
- TENM1 (teneurin transmembrane protein 1)
- TENM2 (teneurin transmembrane protein 2)
- TGFB3 (transforming growth factor beta 3)
- TRPM2 (transient receptor potential cation channel subfamily M member 2)
- VSTM5 (V-set and transmembrane domain containing 5)
- WASL (WASP like actin nucleation promoting factor)
- ZMYND8 (zinc finger MYND-type containing 8)

Exact source: GO:0046847
